ZNF208 (zinc finger protein 208)
Homo sapiens, ChEA3 tissue library, lymphatic

Content: genes co-expressed with the factor in samples of this tissue

Co-expressed genes (300):
KCNG4 MRO CAPS2 FADS6 CSTL1 CPEB3 PDILT MS4A6E DTWD2 TUBBP2 MYL10 RP11-117N2.2 WASF4P FAM74A4 PSPN PUDPP2 STMN1P1 IGHV3-62 ANKUB1 ZNF835 NAP1L1P2 CRIPTOP5 ADAM3A CBX3P9 MPRIPP1
CTD-2026D20.3 PMP2 RP11-46A10.6 ZNF829 RP11-326E7.1 KRT8P31 POLR2CP1 RP11-261C10.8 TCEAL6 ZFYVE9P1 CTC-329H14.1 FABP5P11 RP11-548K23.11 RP13-383K5.4 DNAAF8 FTH1P11 OR14K1 RP11-536C10.12 TBC1D3JP UNC93B3 CTD-2561J22.3 CBX3P1 RP11-397G5.2 RP11-472B18.1 RP11-540D14.8
AC108868.3 VDAC1P4 HK2P1 RPL13AP25 CTBP2P8 MLANA THRAP3P1 TM2D1 EVI5 NPHP1 BUD13P1 RPL26P19 MEMO1P1 AC068522.4 IGHV1OR15-3 C20orf144 CTD-2647E9.1 FTH1P10 SLC9B1 RP11-216N14.7 KCNK3 IGKV3-7 ANKRD20A19P SFT2D3 MORN3
TTC23L RP11-526A4.1 NPM1P39 IGHV3-74 RP11-548H18.2 FTH1P20 RP11-100N21.1 RPL36AP48 RBM43 ATP8B5P IL6STP1 RP11-228M15.1 ZDHHC8BP ACSBG2 RP11-849F2.10 CASP14 RP11-618P17.4 FTH1P12 RP11-329A14.1 DISP1 NOTO TBX19 CH17-260O16.1 HSP90AB3P HNRNPA3P6
MAB21L1 ZNF514 CLVS1 SSR4P1 PRRG2 PABIR3 TGIF2-RAB5IF PIH1D2 RP4-635A23.4 MORF4L1P1 PCDHB11 SNTG2 FPR2 CCNP ZNF20 GNRHR2 CD177P1 CYP46A1 C17orf67 ZNF614 GIGYF2 LRP2BP TRAPPC2 SULT1B1 SNURF
ISM1 POLN TXNDC16 ELMOD1 ARL11 RP11-887P2.3 CEP76 EIF3FP3 SNX27 SLC27A1 H2BC19P PLEKHD1 PGBD4 EFCAB13 TAF8 CNGA1 AC073052.1 CTC-487M23.8 LGMNP1 DDI2 ABHD17C DAPP1 CCDC162P ASB16 C2orf69
INTS6 MYRIP TAF9BP1 CSF2RA SPP2 L3MBTL4 FUT6 CH17-385C13.2 NR2C2 PCBD2 ADAMTS20 RUFY2 PPM1E RBMS3 U47924.6 PSORS1C1 PILRA RAPSN TSPAN13 MYH7B PPARA PNPLA3 KCND3 PKD2L1 GCA
RP5-877J2.1 ARHGAP12 ZNF782 IGHV3-11 RALYL LRFN1 DNAJC24 ZNF841 SPATA6 GPR22 SIMC1 TMLHE KCTD19 CYP2D7 JHY FOXO1 RRAGD RCOR1 ZNF324B ACTR3B VPS37C SLC7A8 ZNF675 GALK2 VNN3P
BEST1 PRDM11 AKAP10 IGHV3-23 ZNF419 KCNS1 PIGP SLC30A8 DIP2B FBXL20 ST6GALNAC2 CA5B RP11-490H24.5 ZNF736 MS4A6A RNF24 STX11 ZNF788P ABRA TMEM106A EEF1A1P30 C19orf44 DENND4A AGO3 TBC1D12
DNLZ NPY5R IGHV2-70 OTUD6A IGHV1-3 C3orf70 KANSL1L COG8 PDE4C NLRP12 FTH1P3 SLC15A2 NPW ALG11 ZNF14 MEGF10 ZNF554 CNTN3 DUSP28 ZNF620 DUSP8P5 ICAM4 RP11-32B5.1 CATSPER2 ZNF528
CCDC125 PRND FGD4 HGF RLIMP1 TMEM212 RP11-648O15.1 PEX11G KLF7 NBPF10 NEDD8-MDP1 ACTL10 ZNF429 GABRA2 RBM48 SLC24A4 SYCP3 AC005822.1 ZNF540 IMPA2 ZNF37A ZNF490 DMC1 RNF216P1 CRYZL1
SCD5 C2orf42 ZNF770 SYP C4orf36 ZNF347 ZNF506 DIRAS1 FEM1B METTL6 SLC35D4 ADGRF3 ZNF470 IMMP2L RP4-539M6.19 TNRC6B KLHL8 DNM3 XXBAC-BPG248L24.12 ATCAY CDH19 CYP51A1P2 ZNF773 PTCHD1 KIAA0232
